# glrR KO iModulon

Organism: Escherichia coli K-12 MG1655
Source: iModulonDB, dataset precise1k
Method: independent component analysis of an RNA expression compendium
Expression variance explained: 0.03%

Member genes:
- ydfA (b1571): Qin prophage; DUF1391 domain-containing protein YdfA [Function unknown]
- glnB (b2553): nitrogen regulatory protein PII-1 [Transcription]
- glrR (b2554): DNA-binding transcriptional activator GlrR [Transcription]
- ubiK (b3042): ubiquinone biosynthesis accessory factor UbiK [Function unknown]
- xylB (b3564): xylulokinase [Nucleotide transport and metabolism]
- xylA (b3565): xylose isomerase [Carbohydrate transport and metabolism]
- xylE (b4031): D-xylose:H(+) symporter [Amino acid transport and metabolism]

Function: glrR (aka qseF) KO; xylose transport and catabolism
Category: Uncharacterized
